GO term: protein localization to postsynaptic membrane
Species: Mus musculus
Database: Gene Ontology annotations
Description: A process in which a protein is transported to, or maintained in, a location within a postsynaptic membrane.
Identifier: GO:1903539
Synonyms: protein localisation in postsynaptic membrane; protein localisation to postsynaptic membrane; protein localization in postsynaptic membrane
Parent terms: is a protein localization to postsynapse; is a protein localization to membrane; is a protein localization to cell periphery
Child terms with annotated genes: neurotransmitter receptor transport to postsynaptic membrane (20); protein localization to postsynaptic specialization membrane (27)
Aspect: biological process
Evidence codes: IEA electronic annotation; IGI genetic interaction; IMP mutant phenotype; ISO sequence orthology; ISS sequence or structural similarity

Genes annotated directly (4):
- Grin1 (glutamate receptor, ionotropic, NMDA1 (zeta 1)): acts upstream of or within, IMP PMID:12676993
- Grin2a (glutamate receptor, ionotropic, NMDA2A (epsilon 1)): acts upstream of or within, IGI with Grin2c (has input Grin1) PMID:15317856; IMP (has input Grin1) PMID:15317856 | involved in, IEA
- Grin2c (glutamate receptor, ionotropic, NMDA2C (epsilon 3)): acts upstream of or within, IGI with Grin2a PMID:15317856; IMP PMID:15317856 | involved in, IEA
- Zdhhc2 (zinc finger, DHHC domain containing 2): involved in, ISS; ISO; IEA

Further genes annotated to more specific terms (47):
- Stx3 (syntaxin 3)
- Vamp2 (vesicle-associated membrane protein 2)
- Grip1 (glutamate receptor interacting protein 1)
- Exoc4 (exocyst complex component 4)
- Vamp4 (vesicle-associated membrane protein 4)
- Dlg3 (discs large MAGUK scaffold protein 3)
- Erbb2 (erb-b2 receptor tyrosine kinase 2)
- Vwc2 (von Willebrand factor C domain containing 2)
- Grip2 (glutamate receptor interacting protein 2)
- Cacng3 (calcium channel, voltage-dependent, gamma subunit 3)
- Dlg4 (discs large MAGUK scaffold protein 4)
- Nptx2 (neuronal pentraxin 2)
- Nptx1 (neuronal pentraxin 1)
- Rab11a (RAB11A, member RAS oncogene family)
- Git1 (GIT ArfGAP 1)
- Clstn1 (calsyntenin 1)
- Mylk (myosin, light polypeptide kinase)
- Neto2 (neuropilin (NRP) and tolloid (TLL)-like 2)
- Neto1 (neuropilin (NRP) and tolloid (TLL)-like 1)
- Sacm1l (SAC1 suppressor of actin mutations 1-like (yeast))
- Lgi1 (leucine-rich repeat LGI family, member 1)
- Cacng2 (calcium channel, voltage-dependent, gamma subunit 2)
- Rab8a (RAB8A, member RAS oncogene family)
- Vps35 (VPS35 retromer complex component)
- Adam22 (a disintegrin and metallopeptidase domain 22)
- Nsg1 (neuron specific gene family member 1)
- Olfm2 (olfactomedin 2)
- Cacng7 (calcium channel, voltage-dependent, gamma subunit 7)
- Gpsm2 (G-protein signalling modulator 2 (AGS3-like, C. elegans))
- Stx4a (syntaxin 4A (placental))
- Lrrc7 (leucine rich repeat containing 7)
- Mapk10 (mitogen-activated protein kinase 10)
- Scrib (scribbled planar cell polarity)
- Nrxn3 (neurexin III)
- Dlg2 (discs large MAGUK scaffold protein 2)
- Nptxr (neuronal pentraxin receptor)
- C1ql3 (C1q-like 3)
- Snap47 (synaptosomal-associated protein, 47)
- Gphn (gephyrin)
- Gnai1 (G protein subunit alpha i1)
- Snap23 (synaptosomal-associated protein 23)
- Cnih3 (cornichon family AMPA receptor auxiliary protein 3)
- Dlg1 (discs large MAGUK scaffold protein 1)
- Lhfpl4 (lipoma HMGIC fusion partner-like protein 4)
- Erbb4 (erb-b2 receptor tyrosine kinase 4)
- Rapsn (receptor-associated protein of the synapse)
- C1ql2 (complement component 1, q subcomponent-like 2)
